Set: GO Biological Process 2015
Species: Homo sapiens
Database: Enrichr library Enrichr Libraries Most Popular Genes
Set type: genes that appear most often in gene set libraries or data types
Resource: http://amp.pharm.mssm.edu/Enrichr

Genes (100):
- LEF1 (lymphoid enhancer binding factor 1)
- PSEN1 (presenilin 1)
- LEP (leptin)
- DRD1 (dopamine receptor D1)
- SIRT1 (sirtuin 1)
- NOD2 (nucleotide binding oligomerization domain containing 2)
- BCL2 (BCL2 apoptosis regulator)
- CCL3 (C-C motif chemokine ligand 3)
- PTEN (phosphatase and tensin homolog)
- KIT (KIT proto-oncogene, receptor tyrosine kinase)
- CAV3 (caveolin 3)
- IL6 (interleukin 6)
- UBB (ubiquitin B)
- PML (PML nuclear body scaffold)
- GAS6 (growth arrest specific 6)
- UBC (ubiquitin C)
- CCL2 (C-C motif chemokine ligand 2)
- MEF2A (myocyte enhancer factor 2A)
- BMP4 (bone morphogenetic protein 4)
- RPS27A (ribosomal protein S27a)
- PKD2 (polycystin 2, transient receptor potential cation channel)
- TGFB2 (transforming growth factor beta 2)
- EDN1 (endothelin 1)
- SNCA (synuclein alpha)
- PTK2B (protein tyrosine kinase 2 beta)
- VEGFA (vascular endothelial growth factor A)
- NOTCH1 (notch receptor 1)
- IL10 (interleukin 10)
- RHOA (ras homolog family member A)
- F2RL1 (F2R like trypsin receptor 1)
- CCL5 (C-C motif chemokine ligand 5)
- FOXP3 (forkhead box P3)
- PDGFB (platelet derived growth factor subunit B)
- RAC1 (Rac family small GTPase 1)
- TLR2 (toll like receptor 2)
- INS (insulin)
- PYCARD (PYD and CARD domain containing)
- AGTR2 (angiotensin II receptor type 2)
- SMAD3 (SMAD family member 3)
- IFNG (interferon gamma)
- BMP2 (bone morphogenetic protein 2)
- APOE (apolipoprotein E)
- DAB2IP (DAB2 interacting protein)
- CDK5 (cyclin dependent kinase 5)
- SFRP2 (secreted frizzled related protein 2)
- MEF2C (myocyte enhancer factor 2C)
- HIF1A (hypoxia inducible factor 1 subunit alpha)
- WNT4 (Wnt family member 4)
- CALM1 (calmodulin 1)
- THBS1 (thrombospondin 1)
- IL12B (interleukin 12B)
- BMP7 (bone morphogenetic protein 7)
- GATA3 (GATA binding protein 3)
- ADIPOQ (adiponectin, C1Q and collagen domain containing)
- ADA (adenosine deaminase)
- SHH (sonic hedgehog signaling molecule)
- PTPRC (protein tyrosine phosphatase receptor type C)
- BAD (BCL2 associated agonist of cell death)
- TNF (tumor necrosis factor)
- SFRP1 (secreted frizzled related protein 1)
- AKT1 (AKT serine/threonine kinase 1)
- SYK (spleen associated tyrosine kinase)
- APC (APC regulator of Wnt signaling pathway)
- IL1B (interleukin 1 beta)
- DRD3 (dopamine receptor D3)
- LYN (LYN proto-oncogene, Src family tyrosine kinase)
- PRKN (parkin RBR E3 ubiquitin protein ligase)
- CDK1 (cyclin dependent kinase 1)
- AGT (angiotensinogen)
- IL4 (interleukin 4)
- GSK3B (glycogen synthase kinase 3 beta)
- CTNNB1 (catenin beta 1)
- TP53 (tumor protein p53)
- TGFB1 (transforming growth factor beta 1)
- PARK7 (Parkinsonism associated deglycase)
- EGFR (epidermal growth factor receptor)
- FGF10 (fibroblast growth factor 10)
- ADORA2A (adenosine A2a receptor)
- CCR7 (C-C motif chemokine receptor 7)
- GSK3A (glycogen synthase kinase 3 alpha)
- TLR4 (toll like receptor 4)
- GPER1 (G protein-coupled estrogen receptor 1)
- SOX9 (SRY-box transcription factor 9)
- NF1 (neurofibromin 1)
- CCL19 (C-C motif chemokine ligand 19)
- PTGS2 (prostaglandin-endoperoxide synthase 2)
- IGF1 (insulin like growth factor 1)
- CAV1 (caveolin 1)
- TRAF6 (TNF receptor associated factor 6)
- WNT3A (Wnt family member 3A)
- AQP1 (aquaporin 1 (Colton blood group))
- WNT5A (Wnt family member 5A)
- PRKCE (protein kinase C epsilon)
- JAK2 (Janus kinase 2)
- DRD2 (dopamine receptor D2)
- PRKCA (protein kinase C alpha)
- BAX (BCL2 associated X, apoptosis regulator)
- APOA1 (apolipoprotein A1)
- UBA52 (ubiquitin A-52 residue ribosomal protein fusion product 1)
- FGFR2 (fibroblast growth factor receptor 2)
